Organism: Homo sapiens
Source: ChEA3 tissue library, endocrine glands
Content: genes co-expressed with the factor in samples of this tissue

Co-expressed genes (300):
ZBTB22, ZNF524, CDIPT, SSBP4, GPR108, NRSN2, CENPB, FLOT1, NUCB1, ATP13A1, GIT1, ACTR1B, TCEAL3, ABHD8, TAF6, SLC25A11, CCDC106, FBXW4, CCDC92, AGAP3, SIGIRR, B3GALT6, FLOT2, SDF4, CAPNS1,
PPP2R5B, MLF2, ZNF768, NFKBIL1, SART1, GAA, LSR, SH3GLB2, ZNF865, FIZ1, TNFRSF1A, FKBP8, ZFPM1, LMF1, RAB11B, DNAJB2, CPTP, RABEP2, PRKCSH, DYNC2I2, PTMS, TFE3, SLC25A23, SPRYD3, PTDSS2,
TNK1, ARSA, AGPAT1, PARP3, SORBS3, CCDC74A, ABHD16B, TMEM141, PRR36, RAB11FIP3, TNFSF12, VPS16, F8A1, PRR14, BLVRA, FAM89B, CTBP1, PIP5K1C, PTPA, TLE5, MAF1, PDAP1, FBXO44, TMEM129, RNF187,
TRIM47, DNASE2, BORCS6, SLC35A4, NR2F6, CSNK1G2, UPF1, CDK16, TRIR, DDRGK1, CDK11B, AGTRAP, CAMSAP3, RETREG2, GNB2, ZNF837, TBL3, NAA20, UCK1, ZER1, PLEKHN1, TMEM25, HSD17B14, ABHD17A, NOL3,
TMEM259, STAT6, YIPF3, GPS1, ZNF575, CFAP298, GSDMD, CRB3, TSEN34, ZBTB42, VPS26B, ZBTB4, PNPLA6, DGKQ, TSR3, PIGQ, CYGB, ADAP1, PHETA1, RSAD1, LMTK3, PICK1, MPND, ITPK1, CNNM3,
PFKL, ARF3, TMEM221, HID1, DMTN, ZNF784, C1QTNF1, MAP3K11, AKT1, CA11, RBCK1, INPP1, PLEKHH3, HIRIP3, EIF3C, DCTN1, AGPAT2, PCSK1N, ABTB1, SCAF1, PREB, RAB25, MAPK13, STARD10, DDR1,
THAP7, USF2, FAM167B, GNL1, LPAR2, KRTCAP3, PPP1R11, NAGA, ZNF219, THRA, SSH3, RNPEPL1, TTC9, IRF2BP1, SACK1H, MAP3K6, POLRMT, SLC39A1, TAOK2, FBXW5, CPLANE2, FBRS, B4GALNT3, TMED9, ST14,
HEBP2, RAB24, MED29, TSPAN9, FBXL16, SUPT5H, PKN1, PWWP2B, CDK18, BACC1, MINK1, CD63, TRIM8, N4BP1, ESPN, SSNA1, ENTPD2, ODAD4, UBXN1, SLC12A4, SPINT1, WBP2, SPSB3, NAGLU, EFEMP2,
TNIP1, CRTC1, SLC22A17, ATN1, ROM1, SCAMP2, HYAL2, ZNF580, GNAI2, NPM2, LLGL2, ZNF428, SHKBP1, CBX6, HMCES, RING1, NFIC, EVA1B, RAB34, CAPG, RAB5B, DENND1C, SAMD10, ZNF467, AP1M2,
ASMTL, PPP6R1, PPARD, GAK, CBX7, USP5, PCDHGC3, SLC35C1, PCGF2, RXRB, XXCOS-LUCA11.5, HABP4, ZDHHC8, ANXA11, TMEM214, ITM2C, HDAC7, P3H3, PRRC2A, MGMT, EEIG1, HSPB1, PARP12, PCBP4, LRP10,
EFNB1, NAALADL1, LMTK1, ACTR1A, GTF2F1, REXO4, ARTN, LYNX1, SLC38A10, ECI1, PGRMC2, VAMP8, TNIP2, CLSTN3, AXIN1, AC012314.1, AC012314.2, AC012314.3, AC012314.4, AC012314.5, AC012314.6, PYCR2, RELA, GRIK5, CHPF,
CD164L2, EML3, MVP, CYB561, DEXI, CLDN7, RARRES2, THAP4, MLLT6, PEX6, LRRC10B, TEAD3, ACTN4, MXD4, PXN, ABHD14B, FBP1, VARS2, AIP, ATP13A2, KCNK13, STUB1, RXRA, TSTD1, DUS1L

Transcription factor: NR1H2 (nuclear receptor subfamily 1 group H member 2)
